Disease: thyroid dyshormonogenesis 2A
Species: Xenopus laevis
Database: Alliance of Genome Resources disease annotations
Description: A familial thyroid dyshormonogenesis that has material basis in homozygous or compound heterozygous mutation in TPO on chromosome 2p25.3.
Identifier: DOID:0112186
Synonyms: congenital hypothyroidism due to dyshormonogenesis 2A; deficiency of iodide peroxidase; genetic defect in thyroid hormonogenesis 2A; iodide peroxidase deficiency; TDH2A; thyroid peroxidase deficiency
Parent terms: is a autosomal recessive disease; is a familial thyroid dyshormonogenesis
Evidence codes: IEA electronic annotation

Associated genes (1):
- tpo.S (thyroid peroxidase S homeolog): implicated via orthology, IEA based on TPO (Hsa)
